# hsa-miR-410

Organism: Homo sapiens
Source: Harmonizome dataset TargetScan Predicted Nonconserved microRNA Targets
Set type: microRNA
Association: target gene-microRNA associations predicted using nonconserved miRNA seed sequences
Measurement: association by computational motif search

microRNA 410. microRNAs (miRNAs) are short (20-24 nt) non-coding RNAs that are involved in post-transcriptional regulation of gene expression in multicellular organisms by affecting both the stability and translation of mRNAs. miRNAs are transcribed by RNA polymerase II as part of capped and polyadenylated primary transcripts (pri-miRNAs) that can be either protein-coding or non-coding. The primary transcript is cleaved by the Drosha ribonuclease III enzyme to produce an approximately 70-nt stem-loop precursor miRNA (pre-miRNA), which is further cleaved by the cytoplasmic Dicer ribonuclease to generate the mature miRNA and antisense miRNA star (miRNA*) products. The mature miRNA is incorporated into a RNA-induced silencing complex (RISC), which recognizes target mRNAs through imperfect base pairing with the miRNA and most commonly results in translational inhibition or destabilization of the target mRNA. The RefSeq represents the predicted microRNA stem-loop. [provided by RefSeq, Sep 2009] (NCBI Entrez Gene Database, 574434)

Genes (678):
DISC1, ZNG1B, ZNG1A, ASZ1, MANBA, RIDA, GIGYF2, SLC25A25, MPZL2, SLC38A11, CCDC82, PNMA1, EML1, CLEC6A, ZNF234, CEP152, UGGT2, LRRC7, FSAF1, PDHA1, OR2L13, TAT, ZNF274, BDP1, PRNP,
MAGEB18, SRSF1, ZBTB6, ZNF548, LNPK, USP29, ADPGK, SDHD, BAG1, PRPF40A, SLC35H1, SPDYA, ACADSB, ZCCHC10, MOXD1, AMDHD1, SACS, KLHL6, ABCA10, RPE65, LUZP2, SLC25A40, RPS24, PDZD2, GDF9,
DELE1, CPNE8, HTATIP2, TPR, ZNF273, DCAF7, MICU3, AUNIP, EXOC5, ARV1, MCM10, TCAIM, C22orf39, MCFD2, IL12A, ZBED11, PDCD7, PTGER2, EPS8, FECH, MANEA, ADAM18, DUSP2, SCEL, TMEM106B,
GUCA1B, FAM241A, LHX8, TRIM23, IQUB, RUFY2, ZNF300, PDP1, CHD1, ALAS1, DIO2, RAB30, FHIP1A, SMCHD1, ZNF492, PCDH8, AGTR1, RAD17, CSTF1, PLPP5, LACTB2, ZNF559, LMO7, SRSF2, LDHAL6B,
TCF24, ATP11B, RFK, CNTLN, FAM13A, HDAC8, PRXL2C, HSD11B1, POLR1H, FOXD4L1, SLC35G2, MSTN, MSI2, ERH, MATN3, FOXD4, DMAC1, PCDHB14, BORA, GLRA3, PWWP3B, AGO3, RIC1, DNAL1, MAP1LC3C,
CFLAR, PREPL, ZNF780A, PHKB, UFM1, KLHL9, TMEM14A, TRIM65, ENPP3, REV1, PRRG4, ABHD2, MMP8, ASB15, MYF5, PEX2, SPDYE3, TPK1, GBE1, KIAA0825, HPS5, CCDC148, CYP3A5, SRSF11, OPRM1,
ITGA9, FAM111A, CFAP65, DNAJB9, DMRT1, TNFSF11, RPS6KA6, EXD1, TRIM51, NAA16, MUC20, PRKAA2, ADH4, CHCHD7, SNX18, ARFIP1, NEDD1, ENTPD7, PPP1R3D, C15orf61, STXBP4, CDK1, COBL, ATP6V0D2, LCOR,
KLHL21, CREBZF, B3GLCT, KANK4, DIMT1, ATF1, COPB1, PGM2L1, ZNF614, G2E3, KIF20A, ZNF518B, TDRD6, CA2, PUS7L, LARP4, USP33, MTBP, SEC23A, RP2, TANK, ZFY, CREBL2, NFE2L2, DIXDC1,
IFT80, CCDC85A, SYNJ2BP, PRKAA1, NCKAP5, BNIP3L, MASP1, RANBP1, MFSD8, AVIL, IFNA21, GDAP2, RGS18, FBXO43, TPD52L3, ARHGEF35, LRRK2, TMEM33, TMEM38B, C9orf40, ABHD10, OSTM1, HERC3, RPS27A, CD200R1,
DOCK9, USP53, HLTF, MOB1B, AKAP5, CCDC152, BTBD1, TANC1, ETAA1, TSPAN2, TRIM10, SYT15, LPL, DAPK1, DSG3, CHML, DCAF13, YWHAG, TSEN15, SCN9A, FOXD4L6, KLRD1, C18orf32, FOXD4L3, RNF182,
NRXN3, NOAZFP, CYP24A1, ARMC10, VEPH1, KLF10, FMR1, MGAM, CTBS, NDUFA5, BCAR3, ASB11, ATP6V1H, SRD5A1, TNFRSF10D, XIAP, PTPRC, RNF144B, RPS6KA3, COL4A3, CEP43, ASCC3, SLC47A2, UBE2G2, AGMO,
PCGF3, PSME4, ARHGEF40, OTUD6B, FRG2, LRRC59, NPY5R, YIPF4, TENT5A, ZNF830, GCSAM, GHITM, SAV1, TRMT9B, GTF2B, TBC1D4, SLC39A6, PBOV1, FRG2C, TRAT1, RPL17-C18orf32, MFSD1, NTN4, TIAL1, MGP,
RMI1, FPR2, CYP3A7, ADAMTS9, ABCD2, SUPT3H, NPHP1, SLC6A14, RINT1, TMEM50B, TAF7L, DNAH14, RGS16, RPS6KC1, PHF20L1, MBOAT1, KRT10-AS1, OCRL, SOWAHA, DTHD1, MMS22L, CLCA2, ZNF14, CCNDBP1, CCDC121,
CEP44, ELMOD1, CHRNA1, MRGPRX2, ZBTB44, CCDC89, ZFP37, THAP1, PAPSS1, ANKRD26, NBN, WAPL, PRG4, MBD5, FDX1, SPDYE1, SMC5, AVPR1A, RDX, TMOD2, COL8A1, NARS1, CLDN11, ARHGEF38, GINS4,
HSDL2, FAM217B, CNTN4, MAP3K7CL, MCMDC2, LNX2, SLC71A1, PON2, SEMA4D, PSIP1, HBS1L, MATCAP2, C21orf91, DHX36, EAF1, PRKD1, ACOX3, ARHGEF25, SLC39A14, ANKRD39, SAMSN1, IGFBP7, NRXN1, PSMD5, TOP2A,
ZNF420, MYO9A, CNKSR3, TRIM2, DIRC1, TTPA, ARL13B, KATNAL1, UGT2B4, PSG1, L3MBTL1, FERMT2, CILK1, ASB7, MED6, ZNF765, ZNF569, ZNF860, TTC21B, MAGEE1, MSR1, PGAM4, RNMT, SORCS1, CCDC42,
IWS1, FOXJ2, METTL21A, MOB3B, WDR43, TP53RK, ZNF519, KAT6A, PPM1A, MS4A1, RBIS, FAM149A, SECISBP2L, SPDYE6, FKBP14, KCNMB2, MCU, MSL2, PUS10, COL15A1, WSCD1, PHYHIPL, CIMIP6, MARCKS, NDUFC1,
NT5C1B-RDH14, NAT1, BTG1, SRGN, ADGRF2P, RAB6D, CALCOCO2, TSNAX, RDH14, ZNF28, TRIM59, SPDYE5, FBXL3, RGS13, AGBL3, NCAM2, SMARCAD1, ESYT3, C18orf54, FGF12, MMGT1, HDIP1, FHIP2A, PLPPR5, ZNF17,
FRAS1, RND1, ZNF626, C1QTNF3, TSEN34, ITPR2, SLC35E3, SIGLEC11, SDAD1, PHF14, NPL, L3MBTL3, FREM3, PLN, KCNJ3, CITED2, ZNF879, ZSCAN23, SLC30A9, PCDHGA11, PARD6G, CTSS, METTL2B, CPSF2, MAP2,
FSHB, PRRC1, PPP3CA, FCRL1, RBM8A, YAP1, SPART, TRIM63, VPS13D, ZBTB11, DMD, LIN9, KRTAP1-5, CNR1, UBN1, LPCAT2, UGT2A2, RBL2, ANAPC10, YWHAQ, CRYBG1, UGT2A1, SPRED1, SLC35A5, ANKFN1,
PF4V1, TBC1D2, SYNPO2, CBLN4, FAM8A1, INMT, AIRIM, CEACAM8, CBFB, TIFA, OCLN, PNPLA8, THAP5, MSANTD4, NTRK2, BCAS2, ZNF674, RPS6KA5, FAM9B, ZPLD1, PDE10A, MSS51, KIAA1586, MFAP5, LDHA,
LRRTM4, TRIM36, CD9, APOL6, WNT3A, FAM9C, MYOZ2, LYSMD3, MACF1, GLCE, CRBN, SLC6A6, REEP5, EIF4B, PRXL2A, ZCCHC9, SEC23IP, FAM9A, SULT1C2, HDGFL3, SLC11A2, OR2H1, DACH2, LSMEM1, TMEM215,
MN1, RAB18, SMARCC1, MARCHF1, ZNF81, ZNF200, PPFIA1, ARCN1, PROX1, NDNF, MTRR, FAM177A1, VCF1, TM2D2, HMGN5, RFX3, ZSWIM6, TSC22D1, TNFRSF19, BAG2, TMEM71, TMEM165, VPS13C, OGDH, ZNF365,
MIA3, MET, PLCXD3, NAP1L2, TC2N, TIA1, SLBP, HS3ST3B1, ZNF577, FAM110B, AQP4, ASPH, KLHL8, CEP19, TM7SF3, TMEM236, SORBS1, SLC15A2, RTN4, EYS, NWD2, MEGF10, TRIM9, PLA2G12B, SRP14,
RGMB, BPNT1, TIAM1, COBLL1, RAG1, YY2, ACTN1, TM4SF20, CEP57, ZNF880, ZNF610, CALHM5, SFRP4, LINC03042, ATP11C, POM121C, SLCO1C1, DNAJB14, PDGFD, PPIL4, FAM216B, AGL, MAK, ENPP6, SKP1,
HCN1, PCDHB16, ING1, BMPR2, COL9A1, GFM1, PKNOX1, GRIP1, ZKSCAN1, CSNK1G3, TTC19, ARHGAP29, WDR72, NALCN, PLEKHG1, SLC18A2, SEC62, ZNF823, NMNAT1, SYPL1, H2AZ2, DNAJC6, PDSS1, TPMT, TMEM182,
ARHGAP28, BLTP3B, MRC1, HTRA4, TRIM4, PRDM6, SLC31A1, HNRNPA3, RBMS3, CENPN, IQCB1, PPIP5K2, MYRIP, NDST3, GPRASP3, COG6, SNRNP48, DNM3, POM121, ICE1, FHDC1, RO60, RPL22L1, SPAG6, RAPGEF2,
ZNF770, SF3A1, ATP6V1G1

Link: http://www.targetscan.org/cgi-bin/targetscan/vert_70/targetscan.cgi?mirg=hsa-miR-410
